# negative regulation of reproductive process (GO:2000242)

Organism: Caenorhabditis elegans
Source: WormEnrichr library GO Biological Process 2018
Set type: genes annotated to a Gene Ontology biological process

Genes (9):
- egl-6 (G-protein coupled receptors family 1 profile domain-containing protein)
- egrh-1 (Early growth response factor homolog 1)
- flp-10 (FMRF-Like Peptide)
- flp-17 (FMRF-Like Peptide)
- lip-1 (Dual specificity protein phosphatase lip-1)
- oma-1 (CCCH-type zinc finger protein oma-1)
- oma-2 (CCCH-type zinc finger protein oma-2)
- rig-6 (Contactin rig-6)
- wee-1.3 (Membrane-associated tyrosine- and threonine-specific cdc2-inhibitory kinase wee-1.3)
